negative regulation of glycoprotein metabolic process
Gallus gallus, Gene Ontology annotations

Any process that stops, prevents or reduces the frequency, rate or extent of glycoprotein metabolic process.

Identifier: GO:1903019
Synonyms: down regulation of glycoprotein metabolic process; down regulation of glycoprotein metabolism; down-regulation of glycoprotein metabolic process; down-regulation of glycoprotein metabolism; downregulation of glycoprotein metabolic process; downregulation of glycoprotein metabolism
Parent terms: is a negative regulation of protein metabolic process; is a regulation of glycoprotein metabolic process
Regulates: negatively regulates glycoprotein metabolic process
Child terms with annotated genes: negative regulation of glycoprotein biosynthetic process (8); negative regulation by host of viral glycoprotein metabolic process (1)
Aspect: biological process
Evidence codes: IEA electronic annotation

Genes annotated directly (1):
- PTX3 (pentraxin 3): involved in, IEA

Further genes annotated to more specific terms (8):
- ACOT8 (acyl-CoA thioesterase 8)
- ADAM10 (ADAM metallopeptidase domain 10)
- BACE2 (beta-secretase 2)
- GDPD5 (glycerophosphodiester phosphodiesterase domain containing 5)
- ITM2A (integral membrane protein 2A)
- ITM2B (integral membrane protein 2B)
- ITM2C (integral membrane protein 2C)
- MESDC2 (mesoderm development candidate 2)
